# PMC4236147-pone.0113141.s004.xls-DEG DOWN-gene

Organism: Homo sapiens
Source: Enrichr library Rummagene signatures
Set type: gene sets mined from supplementary tables of open-access papers
Resource: https://rummagene.com/

Labelled down (368):
TRAF3IP2 CCN2 PARPBP KLHL32 STRA6 AOC2 ZNF292 MEIS3 DCAF4L1 DENND4A FIBIN PCID2 DGLUCY ALPI ITPR1 MYBPC2 PELI2 ADGRL4 CNOT2 IDH1 OR51I1 CORT PTPRJ PDZD4 RBPMS
FLRT2 ZMIZ1 CD248 AMBP MDN1 RNF220 SCARA5 LIF SDHD ZBTB41 TMEM190 ANXA10 AR TOGARAM2 INSIG1 ZNF516 PLXND1 HMGCR ZNF562 HDAC5 SNED1 ZNF451 PCSK9 NUP50 SLA2
GLI2 IL6 RAB9A TCF7L2 BCLAF1 AKR1C3 SQLE AVPR2 UFL1 MAP7 TIA1 JAG1 TESC LAMA1 NEK6 DUSP5 IL11 PPP4R1 NABP1 PIK3CD SAMD5 F2RL2 ZNF618 UNC13A NT5DC1
UTRN TIMP4 RAG2 ZNF266 TMEM51 SH2B3 DALRD3 SERTAD2 NDUFV2 PRSS23 RALBP1 SLC8B1 PYGM NCKAP5 AMD1 ALX4 RPGR C1QTNF6 KAZN GTF3C6 ANK2 GPNMB MBTD1 IL31RA TSPYL6
NHSL1 MFSD12 MFAP5 ALPG PRTG PDE7A NDUFAF4 LRRK1 KIAA0319 ENPP1 MOCOS CAND2 COL4A1 PLCG2 MPZ TALDO1 MMS22L FOXO3 PITPNC1 SPP1 NCK2 MME CCDC80 MTCL1 DSP
TGM4 EML5 HDAC2 FGFR1 TIMP2 ARHGAP18 EFHD2 NEDD9 DCAF4 CYP4F12 DCBLD1 GOPC LRP12 MEIS3P1 REPS1 FOS PORCN PRR5L RYR2 PRKCH RAP1GAP GLP2R RPRD1B PDE4A MOB2
CMTM1 GPC5 KCNN2 POLA1 HBE1 KCNK3 PML NR0B1 POPDC3 PLA2G3 NSG1 OSGIN1 ARHGAP21 CYP4F3 ADGRE1 ORC3 GPR20 RPF2 LSAMP CALHM5 TSPAN33 PM20D2 CYP4F11 NKAIN4 ANKRD12
NREP ZFPM2 IGFN1 MYRF AKR1C4 SLC2A3 WIPF2 SLC60A2 MAP4K5 GPR63 APAF1 GPR82 COQ10A EMILIN2 ALPL HMX3 IL12RB2 PLAU GARIN5B SHTN1 SCD MTMR10 MATK STX7 TXNRD1
NNMT S100A16 MAP2 OXR1 TGFBI DDR2 GRAMD1B PIR GPR107 MEIS3P2 HMMR ANO2 MYOM2 MARCHF5 PGD CHORDC1 RNF43 SLC25A23 LTBP4 TRPM3 CHRNA5 MTRES1 SVOPL SLC29A2 AKAP7
G6PD MCM4 SGPL1 TENM2 CCDC57 SLC16A10 DSE PYHIN1 TNFRSF11B PDGFRB ADSS1 ERG NOTCH3 ASB9 COL6A2 COL5A3 ITGAD PRKCZ REV3L ZUP1 ZKSCAN3 CPED1 AKR1C1 NR4A3 KRT23
ITGB8 OCA2 ABHD3 ONECUT2 ADARB1 ST3GAL5 MADD IRAK2 ZKSCAN4 MMAA TSC22D3 SLC2A14 CYP21A1P PLEKHA4 OLFM1 CDK19 SPRN DOC2A MYO15B ACSS2 PHYHD1 UST AKAP12 CYP21A2 COXFA4L2
ZNF561 CDH26 SLC16A14 HKDC1 NRXN3 LYRM2 ALPP CS MYOM1 PREX1 HEBP2 STON2 GABBR1 DCAF4L2 CYP4F2 PREP DMKN TNFAIP3 FYN BIRC7 MID2 TSPYL1 KCNG1 IL20RA PRR22
TNNT1 PTGR1 MPND KIAA1958 SLC44A1 ARTN NUS1 SPATA13 DNHD1 NKX2-5 DNAAF3 MYO6 TUBE1 HAGHL ADAM23 RWDD1 ACE2 KIF26B COL4A2 KSR1 MMEL1 DNM1 SLC67A1 LSR SH3RF2
GNAO1 PPP1R26 SNX3 CES3 SCOC CCDC136 DHRS7C DOCK6 FAM171A1 OTUD3 ACSL5 PERP DLGAP1 GLIS3 C5AR1 HMGCS1 SH3BGR VASH2 LPAR1 MSX1 TCF4 C5AR2 MNDA PDGFA HSPA12A
PCSK1 AKR1C2 SLC16A6 COL15A1 MFAP2 PRSS36 PPP2R1B MMP25 SLC37A1 LPIN1 PLCB4 CASP9 CXCR4 CLCN6 MED23 LIPT1 ECT2L CDC40

Study: PMC4236147
